autosomal recessive osteopetrosis 1
Homo sapiens, Alliance of Genome Resources disease annotations

An osteopetrosis characterized by autosomal recessive inheritance that has material basis in homozygous or compound heterozygous mutation in the TCIRG1 gene on chromosome 11q13.2.

Identifier: DOID:0110942
Synonyms: Albers-Schonberg Disease, Autosomal Recessive; infantile malignant osteopetrosis 1; Marble Bones, Autosomal Recessive; OPTB1; TCIRG1-RELATED CONDITION; TCIRG1-RELATED DISORDERS
Parent terms: is a autosomal recessive disease; is a osteopetrosis
Evidence codes: IAGP association of genotype and phenotype; IEA electronic annotation

Associated genes (5):
- TCIRG1 (T cell immune regulator 1, ATPase H+ transporting V0 subunit a3): implicated via orthology, IEA based on Tcirg1 (Mmu), VPH1 (Sce) | implicated, IAGP PMID:10888887; IAGP
- ATP6V0A1 (ATPase H+ transporting V0 subunit a1): implicated via orthology, IEA based on VPH1 (Sce)
- CCDC154 (coiled-coil domain containing 154): implicated via orthology, IEA based on Ccdc154 (Mmu)
- ATP6V0A4 (ATPase H+ transporting V0 subunit a4): implicated via orthology, IEA based on VPH1 (Sce)
- ATP6V0A2 (ATPase H+ transporting V0 subunit a2): implicated via orthology, IEA based on VPH1 (Sce)
